Relations of Homo sapiens KIFBP in MSigDB transcription factor motif sets, through Pathway Commons

KIFBP has its expression controlled by IL10; TGIF1.